Organism: Saccharomyces cerevisiae S288C
Source: Saccharomyces Genome Database phenotype annotations

Genes whose perturbation gives this phenotype (1):
- GTR1 (Rag GTPase GTR1): null, classical genetics, nitrogen starvation, large decrease in the TORC1-dependent phosphorylation of Sch9p at T737 relative to wt after TORC1 re PMID:38127619; null, classical genetics, nitrogen starvation, significant decrease in the TORC1-dependent phosphorylation of Ser3p relative to wt after TORC1 rest PMID:38127619

Phenotype: protein/peptide modification: decreased (L-methionine)
Parent terms: is a protein/peptide modification: decreased
